Relations of Homo sapiens COL5A3 in MSigDB transcription factor motif sets, through Pathway Commons

COL5A3 has its expression controlled by BACH2; CREB1; JUN; LEF1; MAZ; NFE2; NKX2-1; PAX4; REPIN1; REST; SP1; TEAD1.